Bezafibrate
Homo sapiens, Harmonizome dataset HMDB Metabolites of Enzymes

Link: http://www.hmdb.ca/metabolites/HMDB15465
Set type: metabolite
Association: protein-metabolite associations by manual literature curation
Measurement: association by literature curation

Genes (7):
- CYP1A1 (cytochrome P450 family 1 subfamily A member 1)
- CYP2C8 (cytochrome P450 family 2 subfamily C member 8)
- CYP3A4 (cytochrome P450 family 3 subfamily A member 4)
- PPARA (peroxisome proliferator activated receptor alpha)
- PPARD (peroxisome proliferator activated receptor delta)
- PPARG (peroxisome proliferator activated receptor gamma)
- SLCO1B1 (solute carrier organic anion transporter family member 1B1)
